positive regulation of protein localization to centrosome
Gallus gallus, Gene Ontology annotations

Any process that activates or increases the frequency, rate or extent of protein localization to centrosome.

Identifier: GO:1904781
Synonyms: positive regulation of protein localisation to centrosome; up regulation of protein localisation to centrosome; up regulation of protein localization to centrosome; up-regulation of protein localisation to centrosome; up-regulation of protein localization to centrosome; upregulation of protein localisation to centrosome
Parent terms: is a positive regulation of protein localization; is a regulation of protein localization to centrosome
Regulates: positively regulates protein localization to centrosome
Aspect: biological process
Evidence codes: IEA electronic annotation

Genes annotated directly: involved in, IEA (5):
APC, BICD1, CEP250, NUP62CL, PARD6A
